# response to misfolded protein

Organism: Gallus gallus
Source: Gene Ontology annotations
Aspect: biological process
Evidence codes: IEA electronic annotation

Any process that results in a change in state or activity of a cell or an organism (in terms of movement, secretion, enzyme production, gene expression, etc.) as a result of a misfolded protein stimulus.

Genes annotated directly (1):
- CLU (clusterin): involved in, IEA

Further genes annotated to more specific terms (12):
- ATXN3 (ataxin 3)
- CAV1 (caveolin 1)
- CUL3 (cullin 3)
- DNAJB12 (DnaJ heat shock protein family (Hsp40) member B12)
- DNAJB14 (DnaJ heat shock protein family (Hsp40) member B14)
- DNAJC18 (DnaJ heat shock protein family (Hsp40) member C18)
- KLHL15 (kelch like protein 15)
- RNF126 (ring finger protein 126)
- STUB1 (STIP1 homology and U-box containing protein 1)
- UBR4 (ubiquitin protein ligase E3 component n-recognin 4)
- UBR5 (ubiquitin protein ligase E3 component n-recognin 5)
- UFD1 (ubiquitin recognition factor in ER associated degradation 1)

Identifier: GO:0051788
Parent terms: is a response to topologically incorrect protein
Child terms with annotated genes: cellular response to misfolded protein (12)
